Organism: Homo sapiens
Source: miEAA, miRTarBase mature

microRNAs (73):
- hsa-miR-101-3p
- hsa-miR-1266-5p
- hsa-miR-1273h-5p
- hsa-miR-1285-3p
- hsa-miR-130b-3p
- hsa-miR-1322
- hsa-miR-147b-3p
- hsa-miR-149-3p
- hsa-miR-1538
- hsa-miR-185-5p
- hsa-miR-1915-5p
- hsa-miR-196a-3p
- hsa-miR-211-3p
- hsa-miR-218-5p
- hsa-miR-25-3p
- hsa-miR-30b-3p
- hsa-miR-30c-1-3p
- hsa-miR-30c-2-3p
- hsa-miR-3187-5p
- hsa-miR-32-5p
- hsa-miR-3202
- hsa-miR-324-3p
- hsa-miR-328-5p
- hsa-miR-34a-5p
- hsa-miR-363-3p
- hsa-miR-367-3p
- hsa-miR-3689a-3p
- hsa-miR-3689b-3p
- hsa-miR-3689c
- hsa-miR-3934-5p
- hsa-miR-4270
- hsa-miR-4306
- hsa-miR-4325
- hsa-miR-4441
- hsa-miR-4468
- hsa-miR-4518
- hsa-miR-4644
- hsa-miR-4728-5p
- hsa-miR-4745-3p
- hsa-miR-4747-5p
- hsa-miR-483-5p
- hsa-miR-484
- hsa-miR-5189-5p
- hsa-miR-5196-5p
- hsa-miR-548ad-3p
- hsa-miR-5694
- hsa-miR-582-5p
- hsa-miR-6081
- hsa-miR-612
- hsa-miR-652-3p
- hsa-miR-661
- hsa-miR-6731-5p
- hsa-miR-6754-5p
- hsa-miR-6760-5p
- hsa-miR-6779-5p
- hsa-miR-6780a-5p
- hsa-miR-6785-5p
- hsa-miR-6788-5p
- hsa-miR-6799-5p
- hsa-miR-6807-5p
- hsa-miR-6860
- hsa-miR-6883-5p
- hsa-miR-6885-5p
- hsa-miR-7-5p
- hsa-miR-7106-5p
- hsa-miR-7515
- hsa-miR-766-5p
- hsa-miR-8085
- hsa-miR-887-5p
- hsa-miR-92a-3p
- hsa-miR-92b-3p
- hsa-miR-939-3p
- hsa-miR-9500

microRNA set: CAPZB
